TTF1
Homo sapiens, miEAA, NPInter mature

microRNAs (16):
hsa-miR-1244, hsa-miR-129-2-3p, hsa-miR-150-3p, hsa-miR-20a-3p, hsa-miR-33a-3p, hsa-miR-33b-3p, hsa-miR-412-3p, hsa-miR-450b-3p, hsa-miR-493-3p, hsa-miR-507, hsa-miR-542-3p, hsa-miR-552-3p, hsa-miR-557, hsa-miR-586, hsa-miR-633, hsa-miR-941
